Organism: Rattus norvegicus
Source: miEAA, GO Annotations indirect mature

microRNAs (3):
- rno-miR-543-5p
- rno-miR-26b-5p
- rno-miR-290

microRNA set: protein kinase A binding (GO:0051018)
